Disease: Bardet-Biedl syndrome 20
Species: Homo sapiens
Database: Rat Genome Database disease ontology annotations
Description: A Bardet-Biedl syndrome that is characterized by rod-cone dystrophy, postaxial polydactyly, truncal obesity, renal anomalies, and learning disability, as well as hypogonadism in males and genital abnormalities in females and that has material basis in homozygous mutation in the IFT172 gene on chromosome 2p23.
Identifier: DOID:0081009
Synonyms: BBS20
Parent terms: is a Bardet-Biedl syndrome
Evidence codes: IAGP association of genotype and phenotype

Genes annotated directly (1):
- IFT172 (intraflagellar transport 172): IAGP from ClinVar; IAGP from OMIM; IAGP from ClinVar PMID:16199547; 4 more
